Organism: Sus scrofa
Source: Gene Ontology annotations
Aspect: biological process
Evidence codes: IEA electronic annotation

Genes annotated directly (1):
- SRC (SRC proto-oncogene, non-receptor tyrosine kinase): involved in, IEA

Further genes annotated to more specific terms (4):
PROM2, UNC119, ACADS, CLN3

GO term: regulation of caveolin-mediated endocytosis
Any process that modulates the frequency, rate or extent of caveolin-mediated endocytosis.
Identifier: GO:2001286
Synonyms: regulation of caveolae-dependent endocytosis; regulation of caveolae-mediated endocytosis; regulation of caveolin-dependent endocytosis
Parent terms: is a regulation of endocytosis; is a regulation of vesicle-mediated transport
Regulates: regulates caveolin-mediated endocytosis
Child terms with annotated genes: negative regulation of caveolin-mediated endocytosis (3); positive regulation of caveolin-mediated endocytosis (1)
